# episodic

Organism: Homo sapiens
Source: Harmonizome dataset GeneRIF Biological Term Annotations
Set type: biological term
Association: gene-biological term associations from literature-supported statements describing functions of genes
Measurement: association by literature curation

Genes (48):
- BIN1 (bridging integrator 1)
- CTNNBL1 (catenin beta like 1)
- BDNF (brain derived neurotrophic factor)
- CR1 (complement C3b/C4b receptor 1 (Knops blood group))
- SLC1A3 (solute carrier family 1 member 3)
- MVK (mevalonate kinase)
- ADM (adrenomedullin)
- CLU (clusterin)
- HTR2A (5-hydroxytryptamine receptor 2A)
- TRPC3 (transient receptor potential cation channel subfamily C member 3)
- LPA (lipoprotein(a))
- GRIN3A (glutamate ionotropic receptor NMDA type subunit 3A)
- GHRL (ghrelin and obestatin prepropeptide)
- TRPA1 (transient receptor potential cation channel subfamily A member 1)
- COMT (catechol-O-methyltransferase)
- SLC6A4 (solute carrier family 6 member 4)
- ATP1A3 (ATPase Na+/K+ transporting subunit alpha 3)
- PRKCA (protein kinase C alpha)
- DRD3 (dopamine receptor D3)
- KCNA1 (potassium voltage-gated channel subfamily A member 1)
- OXCT1 (3-oxoacid CoA-transferase 1)
- PSEN1 (presenilin 1)
- ACE (angiotensin I converting enzyme)
- CHRNA4 (cholinergic receptor nicotinic alpha 4 subunit)
- HBA1 (hemoglobin subunit alpha 1)
- UBR4 (ubiquitin protein ligase E3 component n-recognin 4)
- PRRT2 (proline rich transmembrane protein 2)
- SCN4A (sodium voltage-gated channel alpha subunit 4)
- MT-ATP6 (mitochondrially encoded ATP synthase 6)
- WWC1 (WW and C2 domain containing 1)
- PICALM (phosphatidylinositol binding clathrin assembly protein)
- CACNA1A (calcium voltage-gated channel subunit alpha1 A)
- SLC6A3 (solute carrier family 6 member 3)
- NRG1 (neuregulin 1)
- CHRNA5 (cholinergic receptor nicotinic alpha 5 subunit)
- CHRFAM7A (CHRNA7 (exons 5-10) and FAM7A (exons A-E) fusion)
- SCN11A (sodium voltage-gated channel alpha subunit 11)
- DTNBP1 (dystrobrevin binding protein 1)
- IL2 (interleukin 2)
- DRD2 (dopamine receptor D2)
- IL36RN (interleukin 36 receptor antagonist)
- STAT5B (signal transducer and activator of transcription 5B)
- CAMTA1 (calmodulin binding transcription activator 1)
- MTHFR (methylenetetrahydrofolate reductase)
- CLSTN2 (calsyntenin 2)
- APP (amyloid beta precursor protein)
- KCNA4 (potassium voltage-gated channel subfamily A member 4)
- APOE (apolipoprotein E)
